Organism: Homo sapiens
Source: Harmonizome dataset GO Molecular Function Annotations 2015
Set type: molecular function

Genes (91):
ACE, ACR, ADRB1, ALB, AOC1, ATP5PO, CEP104, CHKA, CHRM1, CHRM3, CHRNA2, CHRNB2, CHRNB3, CNR1, CYP2C9, CYP2D6, CYP4B1, DCK, DHFR, DHODH, DRD2, DRD3, DRD4, FABP1, FASN,
FKBP10, FKBP11, FKBP14, FKBP1A, FKBP1B, FKBP2, FKBP3, FKBP4, FKBP5, FKBP6, FKBP7, FKBP8, FKBP9, FKBPL, FSCN1, GABRA1, GLRB, HMGCS1, HRH3, HTR1B, HTR2A, HTR2B, HTR2C, HTT, IL2RA,
MT2A, MT3, MTOR, NAMPT, NFATC1, NKTR, NPC1L1, NR1I2, P2RX1, P2RX2, P2RX4, PDE2A, PDE4D, PGGT1B, PNP, PPARA, PPARD, PPARG, PPIC, PPID, PPIE, PPIF, PPIG, PPIH, PPP3CA,
PPP3CB, PYGL, RARA, RARB, SFRP1, SIGMAR1, SLC18A2, SLC6A3, SLC6A4, SMO, SRP54, TLR7, TLR8, TOP2A, TTC9B, TYMS

Set: drug binding
Interacting selectively and non-covalently with a drug, any naturally occurring or synthetic substance, other than a nutrient, that, when administered or applied to an organism, affects the structure or functioning of the organism; in particular, any such substance used in the diagnosis, prevention, or treatment of disease. (Gene Ontology, GO_0008144)
Link: http://amigo.geneontology.org/amigo/term/GO:0008144
